microRNA set: cerebellar Purkinje cell layer morphogenesis (GO:0021692)
Species: Homo sapiens
Database: miEAA, GO Annotations indirect mature

microRNAs (1):
hsa-miR-92b-3p
